Organism: Pseudomonas aeruginosa PAO1
Source: Gene Ontology annotations
Aspect: biological process
Evidence codes: ISS sequence or structural similarity

Genes annotated directly (1):
- selD (selenide, water dikinase): involved in, ISS PMID:2405383

GO term: tRNA seleno-modification
The substitution of a selenium atom for a sulfur atom in a ribonucleotide in a tRNA molecule.
Identifier: GO:0070329
Synonyms: tRNA base modification to selenouridine
Parent terms: is a selenium compound metabolic process; is a tRNA modification
